Set: exoribonuclease activity, producing 5'-phosphomonoesters
Species: Homo sapiens
Database: Harmonizome dataset GO Molecular Function Annotations 2015
Description: Catalysis of the hydrolysis of ester linkages within ribonucleic acids by removing nucleotide residues from the 3' or 5' end to yield 5' phosphomonoesters. (Gene Ontology, GO_0016896)
Link: http://amigo.geneontology.org/amigo/term/GO:0016896
Set type: molecular function

Genes (29):
CNOT1 CNOT2 CNOT6 CNOT6L CNOT7 CNOT8 DCP2 DIS3 DIS3L DIS3L2 ERI1 ERI2 ERI3 EXOSC2 EXOSC3 EXOSC4 EXOSC5 EXOSC7 EXOSC9 ISG20 NOCT PAN2 PAN3 PARN PDE12
PNPT1 REXO2 USB1 XRN2
